# Myeloid-derived suppressor cell, Spleen, Undefined

Organism: Mus musculus
Source: CellMarker 2.0
Tissue: Spleen
Condition: Undefined

Marker genes (2):
- Gsr (glutathione reductase): reported as Gr1; experiment (PMID 33654093)
- Itgam (integrin alpha M): experiment (PMID 33654093)

Papers: RNA m6A methylation orchestrates cancer growth and metastasis via macrophage reprogramming. Nature communications 2021 (PMID 33654093)
